# M16.33

Organism: Homo sapiens
Source: BloodGen3 blood transcription modules
Method: co-expression across 16 blood transcriptome conditions

Genes (59):
LOC643831 LOC642393 MRFAP1L1 LOC642109 RNF19A LOC729008 HS.131041 HS.191464 HS.201113 HS.225887 HS.357539 HS.384605 HS.445274 HS.464414 HS.539623 HS.544679 HS.550111 HS.551340 HS.561190 HS.62645 LOC647606 UCP3 DNMT3A FLJ11292 KIF27 HM13 LOC653352 DHX57 ZNF563 LOC644297 PMS2P2 AGO3 LOC649639 LOC641705 ZNF326 HEATR3 ADGRA3 PLEKHM1P1
PRDM1 ANKRD36 LINC00869 LRRC37A POGZ LOC653468 ETV3 LOC644144 ZNF565 PMS2CL HIP1R LOC653800 LOC388397 LOC727948 PLGLA MAX HTRA4 ASL PAXBP1 LOC653197 LOC653980

Module aggregate: A15
